Disease: primary autosomal recessive microcephaly 23
Species: Xenopus laevis
Database: Alliance of Genome Resources disease annotations
Description: A primary autosomal recessive microcephaly that has material basis in homozygous mutation in the NCAPH gene on chromosome 2q11.
Identifier: DOID:0051034
Synonyms: MCPH23
Parent terms: is a autosomal recessive primary microcephaly
Evidence codes: IEA electronic annotation

Associated genes (2):
- ncaph.L (non-SMC condensin I complex subunit H L homeolog): implicated via orthology, IEA based on NCAPH (Hsa)
- ncaph.S (non-SMC condensin I complex subunit H S homeolog): implicated via orthology, IEA based on NCAPH (Hsa)
